Organism: Drosophila melanogaster
Source: Alliance of Genome Resources curated wild-type expression

Genes expressed here (3):
- DIP-beta (Dpr-interacting protein beta): (adult stage, in situ reporter) PMID:30467080
- Rdl (Resistant to dieldrin): (adult stage, in situ reporter) PMID:18464935
- DIP-alpha (Dpr-interacting protein alpha): (adult stage, in situ reporter) PMID:30467080

Structure: lamina wide-field 1 neuron
A lamina wide-field neuron that has a main projection that ascends via the first optic chiasm into the lamina where it is restricted to a single column for most of its length before making wide-field arborizations in the distal lamina. These neurons also arborize on the distal surface of the medulla in a circular field of about 20 columns. Several linking fibers from this arborization descend into M4 where they form a wide arborization field covering about 30-40 columns (Fischbach and Dittrich, 1989; Morante and Desplan, 2008). In the lamina, it forms numerous presynaptic connections to lamina monopolar neuron L3 and lamina intrinsic (amacrine) neuron (Rivera-Alba et al., 2011).
Identifier: FBbt:00003741
Synonyms: Lawf; LaWF1; Lawf1
Parent terms: is a secondary neuron; is a lamina wide-field neuron
